Gene set: PMC3167094__F1
Species: Homo sapiens
Database: Harmonizome dataset PFOCR Pathway Figure Associations 2023
Description: New Hormonal Therapies for Castration Resistant Prostate Cancer (Pathway Figure Optical Character Recognition, )
Study: PMC3167094
Link: https://pfocr.wikipathways.org/figures/PMC3167094__F1.html
Set type: pathway

Genes (14):
AKR1C1 AKR1C2 AKR1C3 CYP11A1 CYP17A1 CYP19A1 CYP7B1 HSD17B10 HSD17B2 HSD17B3 HSD3B1 SRD5A1 STS UGT2B15
